Organism: Drosophila melanogaster
Source: Gene Ontology annotations
Aspect: cellular component
Evidence codes: IBA biological aspect of ancestor; IEA electronic annotation

Genes annotated directly (3):
- CG14182 (uncharacterized protein): is active in, IBA
- BBIP1 (BBSome interacting protein 1): is active in, IBA
- CG14020 (uncharacterized protein): is active in, IBA | located in, IEA

Genes annotated directly: located in, IEA (7):
Arl6 BBS5 BBS4 ptc Ac3 smo ktub

GO term: ciliary membrane
The portion of the plasma membrane surrounding a cilium.
Identifier: GO:0060170
Synonyms: cilial membrane; cilium membrane
Parent terms: is a cell projection membrane; is a bounding membrane of organelle; part of cilium
